Organism: Mus musculus
Source: Gene Ontology annotations
Aspect: biological process
Evidence codes: IBA biological aspect of ancestor; IDA direct assay; IEA electronic annotation; IMP mutant phenotype; ISO sequence orthology; ISS sequence or structural similarity

Genes annotated directly (4):
- Mfsd12 (major facilitator superfamily domain containing 12): involved in, ISS; IBA; IEA; ISO
- Slc1a1 (solute carrier family 1 (neuronal/epithelial high affinity glutamate transporter, system Xag), member 1): involved in, IDA PMID:30840898
- Slc1a2 (solute carrier family 1 (glial high affinity glutamate transporter), member 2): involved in, IEA
- Slc7a11 (solute carrier family 7 (cationic amino acid transporter, y+ system), member 11): acts upstream of or within, IMP PMID:17200146

GO term: L-cysteine transmembrane transport
The directed movement of L-cysteine across a membrane.
Identifier: GO:1903712
Parent terms: is a L-cysteine transport; is a L-alpha-amino acid transmembrane transport
